Organism: Rattus norvegicus
Source: Gene Ontology annotations
Aspect: biological process
Evidence codes: IMP mutant phenotype; ISO sequence orthology

Genes annotated directly (4):
- Ep300 (EP300 lysine acetyltransferase): involved in, ISO
- Scn11a (sodium voltage-gated channel alpha subunit 11): involved in, ISO
- Nlgn2 (neuroligin 2): involved in, IMP PMID:18550748
- Id2 (inhibitor of DNA binding 2): acts upstream of or within, ISO

GO term: thigmotaxis
The directed movement of an organism along a spatial gradient of mechanical contact with solid surfaces, typically manifested as a preference for maintaining proximity to walls, edges, or boundaries.
Identifier: GO:0001966
Synonyms: taxis in response to touch stimulus
Parent terms: is a behavior
